Organism: Mus musculus
Source: DIANA-TarBase v9

Targets supported by HITS-CLIP (27):
- A630001G21Rik (RIKEN cDNA A630001G21 gene)
- Arl5b (ADP-ribosylation factor-like 5B)
- Atxn1l (ataxin 1-like)
- Bach2 (BTB and CNC homology, basic leucine zipper transcription factor 2)
- Birc6 (baculoviral IAP repeat-containing 6)
- Ccdc71l (coiled-coil domain containing 71 like)
- Cntrob (centrobin, centrosomal BRCA2 interacting protein)
- Ctnnd1 (catenin delta 1)
- Fam107b (family with sequence similarity 107, member B)
- Foxp1 (forkhead box P1)
- Gm28635
- Hcls1 (hematopoietic cell specific Lyn substrate 1)
- Ifi47 (interferon gamma inducible protein 47)
- Krt6a (keratin 6A)
- Limk2 (LIM domain kinase 2)
- Mcl1 (myeloid cell leukemia sequence 1)
- Ncapd2 (non-SMC condensin I complex, subunit D2)
- Nup153 (nucleoporin 153)
- Nup62 (nucleoporin 62)
- Psmc2 (proteasome (prosome, macropain) 26S subunit, ATPase 2)
- Ptgs2 (prostaglandin-endoperoxide synthase 2)
- Samtor (S-adenosylmethionine sensor upstream of mTORC1)
- Sgpp1 (sphingosine-1-phosphate phosphatase 1)
- Tab2 (TGF-beta activated kinase 1/MAP3K7 binding protein 2)
- Tmsb10 (thymosin beta 10)
- Trp53inp1 (transformation related protein 53 inducible nuclear protein 1)
- Zbtb7b (zinc finger and BTB domain containing 7B)

microRNA: mmu-miR-147-5p
